# Pituitary Adenoma

Organism: Homo sapiens
Source: Enrichr library DisGeNET
Set type: genes associated with a disease
Resource: https://www.disgenet.org

Genes (293):
ACKR3 ACTB ADAM10 AGTR1 AHR AIMP1 AIP AKT1 APC APCS ARNT ARRB1 ARRB2 BMI1 BMP4 BRAF BRD2 BSG CASP3 CASP8 CASR CCNB2 CCND1 CD14 CD34
CD44 CDC25C CDH1 CDH13 CDH23 CDK4 CDK8 CDKN1B CDKN2A CDKN2B CDKN2C CDKN3 CHGA CHGB CIB1 CNTF CREM CRH CRHR1 CTF1 CTNNB1 CUL4A CXCL12 CXCL8 CXCR4
CYP11A1 CYP2D6 DCTN6 DDR1 DHCR24 DICER1 DIO1 DIO2 DKC1 DLK1 DNMT1 DRD2 E2F1 EFEMP1 EGF EGFL7 EGFR ENO2 ESR1 ESR2 ESRP1 EZH2 FGF2 FGF4 FGFR2
FGFR4 FN1 FOLR1 FOXL2 FSHB FSHR FST FYN GADD45G GAL GATA2 GCK GDE1 GFAP GFRA1 GFRA2 GH1 GHR GHRH GHRHR GHRL GHS GHSR GLI1 GNAQ
GNAS GNE GNRH1 GNRHR GPNMB GPR101 GRK2 GSK3B GSTM1 GSTM2 GSTP1 GUK1 HEPN1 HGS HIF1A HMGA1 HMGA2 HSD11B2 HSD17B7 HSPB3 HTN3 IDH1 IFI27 IGF1 IGF2
IGSF1 IL11 IL17A IL1A IL1B IL1RN IL2 IL6 IL6R IL6ST INHBE KCNAB2 KISS1 KISS1R KIT LEP LEPR LGALS3 LINC02210-CRHR1 LRPPRC MALAT1 MAP2K7 MAPK3 MC2R MCM7
MDK MEG3 MEN1 MGMT MIB1 MIF MIR106B MIR107 MIR130B MIR15A MIR16-1 MIR17 MIR200C MIR205 MIR23B MKI67 MLH1 MMP1 MMP2 MMP9 MRC1 MSH6 MTOR MYB MYC
NCAM1 NDRG2 NES NEUROD1 NEUROG1 NEUROG2 NEUROG3 NME1-NME2 NME2 NNAT NOTCH2 NPPC NPR2 NPY NR0B1 NR3C1 NR5A1 NTS NTSR2 OSM PAM16 PARPBP PAX7 PCDH15 PCSK1
PCSK2 PDGFA PGF PHC1 PIK3CA PIK3CB PIK3CD PIK3CG PITX1 PITX2 PLAGL1 POMC POTEF POU1F1 PPARG PRDM2 PRKAR1A PRKCA PRL PRLH PROM1 PROP1 PSMD9 PTEN PTPRF
PTTG1 PTX3 RAB18 RARS1 RASGRF1 RASSF1 RB1 RECK REG1A REG3A RET RHBDD3 RING1 RWDD3 S100A1 S100A4 S100B SAI1 SARDH SCGB1D2 SCGN SDHA SDHAF2 SDHB SDHD
SDS SFRP4 SLC20A1 SLC2A2 SMAD3 SMAD7 SOCS1 SOD1 SST SSTR1 SSTR2 SSTR3 SSTR5 ST8SIA4 STAT3 SULT1A1 SULT2A1 SYNM SYP TCHP TFRC TGFA TGFB1 TGFBR1 TICAM2
TIMP1 TIMP2 TLR4 TMED7 TMED7-TICAM2 TNF TP53 TRH TRHR TSC2 UCN USP8 VAMP2 VEGFA WDR20 WEE1 ZACN ZNRD2
